Organism: Homo sapiens
Source: Harmonizome dataset HPO Gene-Disease Associations
Set type: phenotype
Association: gene-phenotype associations by mapping disease genes to disease phenotypes
Measurement: association by data aggregation

Genes (15):
- PIGO (phosphatidylinositol glycan anchor biosynthesis class O)
- MBD5 (methyl-CpG binding domain protein 5)
- FAM111A (FAM111 trypsin like peptidase A)
- RAI1 (retinoic acid induced 1)
- PIGV (phosphatidylinositol glycan anchor biosynthesis class V)
- ATRX (ATRX chromatin remodeler)
- IL1RAPL1 (interleukin 1 receptor accessory protein like 1)
- PAX3 (paired box 3)
- FOXG1 (forkhead box G1)
- SHH (sonic hedgehog signaling molecule)
- FLII (FLII actin remodeling protein)
- DIS3L2 (DIS3 like 3'-5' exoribonuclease 2)
- ROR2 (ROR family WNT receptor 2)
- NEXMIF (neurite extension and migration factor)
- MECP2 (methyl-CpG binding protein 2)

Gene set: tented upper lip vermilion
Triangular appearance of the oral aperture with the apex in the midpoint of the upper vermilion and the lower vermilion forming the base. (Human Phenotype Ontology, HP_0010804)
Link: http://compbio.charite.de/hpoweb/showterm?id=HP:0010804
